UTP metabolic process
Sus scrofa, Gene Ontology annotations

The chemical reactions and pathways involving UTP, uridine (5'-)triphosphate.

Identifier: GO:0046051
Synonyms: UTP metabolism
Parent terms: is a nucleoside triphosphate metabolic process; is a pyrimidine ribonucleoside triphosphate metabolic process; is a pyrimidine ribonucleotide metabolic process
Child terms with annotated genes: UTP biosynthetic process (9); UTP catabolic process (1)
Aspect: biological process
Evidence codes: IEA electronic annotation

Genes annotated directly (1):
- AK3 (adenylate kinase 3): involved in, IEA

Further genes annotated to more specific terms (10):
A0A5G2QF48 ENTPD7 NME1 NME2 NME3 NME4 NME5 NME6 NME7 NME9
